# 6-hydroxymethyl-dihydropterin diphosphate biosynthesis I

Organism: Saccharomyces cerevisiae
Source: YeastCyc, ConsensusPathDB

Genes (2):
FOL2 FOL1
